# single-species biofilm formation

Organism: Candida albicans SC5314
Source: Gene Ontology annotations
Aspect: biological process
Evidence codes: IGI genetic interaction; IMP mutant phenotype

A process in which planktonically growing microorganisms of the same species grow at a liquid-air interface or on a solid substrate under the flow of a liquid and produce extracellular polymers that facilitate matrix formation, resulting in a change in the organisms' growth rate and gene transcription.

Genes annotated directly (44):
- ATG13: acts upstream of or within, IMP PMID:36476055
- BUD32: acts upstream of or within, IMP PMID:38949302
- CAALFM_C102850WA (uncharacterized protein): acts upstream of or within, IMP PMID:38905306
- CAALFM_C301800CA (uncharacterized protein): acts upstream of or within, IMP PMID:38905306
- CAALFM_C304730CA (uncharacterized protein): acts upstream of or within, IMP PMID:38905306
- CAALFM_C307460WA (protein serine/threonine phosphatase): acts upstream of or within, IMP PMID:38905306
- CAALFM_C703830CA (uncharacterized protein): acts upstream of or within, IMP PMID:38905306
- CAALFM_CR02460WA (uncharacterized protein): acts upstream of or within, IMP PMID:38905306
- CBF1 (Cbf1p): acts upstream of or within, IMP PMID:38905306
- CBK1 (serine/threonine protein kinase): acts upstream of or within, IMP PMID:38949302
- CCN1 (Ccn1p): acts upstream of or within, IGI with CGD:CAL0000184055 PMID:36779720
- CKB1 (casein kinase 2 regulatory subunit): acts upstream of or within, IMP PMID:38949302
- CKB2 (casein kinase 2 regulatory subunit): acts upstream of or within, IMP PMID:38949302
- CLA4 (serine/threonine protein kinase): acts upstream of or within, IMP PMID:38949302
- CLN3 (cyclin): acts upstream of or within, IGI with CGD:CAL0000184055 PMID:36779720
- CTA26 (Cta26p): acts upstream of or within, IGI PMID:38048294
- CUP5 (H(+)-transporting V0 sector ATPase subunit c): acts upstream of or within, IMP PMID:40057552
- DHH1 (DExD/H-box ATP-dependent RNA helicase): acts upstream of or within, IMP PMID:40096135
- FRK1: acts upstream of or within, IMP PMID:38949302
- GAL7 (UDP-glucose:hexose-1-phosphate uridylyltransferase): acts upstream of or within, IMP PMID:38905306
- GCN2 (serine/threonine-protein kinase): acts upstream of or within, IMP PMID:38949302
- GIN4 (protein kinase): acts upstream of or within, IMP PMID:38949302
- HGC1 (cyclin): acts upstream of or within, IMP PMID:36779720
- IFU5 (WW domain-containing protein IFU5): acts upstream of or within, IMP PMID:31736226
- IRE1 (bifunctional endoribonuclease/protein kinase): acts upstream of or within, IMP PMID:38949302
- KIC1 (putative serine/threonine protein kinase): acts upstream of or within, IMP PMID:38949302
- MEC1 (protein kinase): acts upstream of or within, IMP PMID:38949302
- MED3 (Med3p): acts upstream of or within, IMP PMID:38048294
- MSS2: acts upstream of or within, IMP PMID:38949302
- OCT1: acts upstream of or within, IMP PMID:38921377
- RBF1 (Rbf1p): acts upstream of or within, IMP PMID:38905306
- SAK1: acts upstream of or within, IMP PMID:38949302
- SAP5 (Sap5p): acts upstream of or within, IMP PMID:27624133
- SAP6 (aspartyl protease SAP6): acts upstream of or within, IMP PMID:27624133
- SNF1 (AMP-activated serine/threonine-protein kinase catalytic subunit): acts upstream of or within, IMP PMID:38949302
- SWE1 (tyrosine protein kinase): acts upstream of or within, IMP PMID:38949302
- VMA11 (H(+)-transporting V0 sector ATPase subunit c'): acts upstream of or within, IMP PMID:40057552
- VMA4 (H(+)-transporting V1 sector ATPase subunit E): acts upstream of or within, IMP PMID:40057552
- YPK1: acts upstream of or within, IMP PMID:38949302
- YWP1 (Ywp1p): acts upstream of or within, IMP PMID:15870471
- ZCF15 (Zcf15p): acts upstream of or within, IMP PMID:38905306
- ZCF26 (Zcf26p): acts upstream of or within, IMP PMID:38905306
- ZCF8 (Zcf8p): acts upstream of or within, IMP PMID:38905306
- ZFU2 (Zfu2p): acts upstream of or within, IMP PMID:38905306

Further genes annotated to more specific terms (124):
- ACE2 (DNA-binding transcription factor)
- ADA2 (chromatin-binding transcription regulator)
- ADH1 (Adh1p)
- ADH5 (Adh5p)
- AHR1 (Zn(II)2Cys6 transcription factor AHR1)
- ALS1 (adhesin factor ALS1)
- ALS2 (Als2p)
- ALS3 (adhesin ALS3)
- ALS4 (Als4p)
- ALS5 (Als5p)
- ALS6 (Als6p)
- ALS7 (Als7p)
- ALS9 (flocculin)
- AQY1 (Aqy1p)
- ARG81 (Arg81p)
- BCR1 (transcription factor BCR1)
- BGL2 (glucan 1,3-beta-glucosidase)
- BRG1 (GATA-type transcription factor BRG1)
- CAALFM_C100160CA (uncharacterized protein)
- CAALFM_C207290WA (deoxyhypusine monooxygenase)
- CAALFM_C306700CA (uncharacterized protein)
- CAALFM_C700490CA (N-terminal protein methyltransferase)
- CAALFM_CR01410CA (uncharacterized protein)
- CAS4 (Cas4p)
- CAS5 (Cas5p)
- CAT2 (carnitine O-acetyltransferase)
- CHK1 (Chk1p)
- CPH1 (homeodomain family transcription factor)
- CRZ2 (Crz2p)
- CSA1 (Csa1p)
- CSA2 (Csa2p)
- CSH1 (Csh1p)
- CSR1 (Csr1p)
- CST5 (Cst5p)
- CYR1 (adenylate cyclase)
- CZF1 (Zn(II)2Cys6 transcription factor CZRF1)
- DAL81 (Dal81p)
- DEF1 (Def1p)
- DSE1 (Dse1p)
- EAP1 (adhesin EAP1)
- ECE1 (candidalysin)
- ECM33 (Ecm33p)
- EFG1 (KilA-N domain-containing central transcriptional regulator EFG1)
- FCR3 (Fcr3p)
- FGR27 (Fgr27p)
- GCA1 (Gca1p)
- GCA2 (Gca2p)
- GCN4 (amino acid starvation-responsive transcription factor)
- GUP1 (O-acyltransferase)
- HSP104 (chaperone ATPase)
- HWP1 (adhesin factor HWP1)
- HWP2 (Hwp2p)
- HYR1 (Hyr1p)
- IFD6 (Ifd6p)
- IPT1 (inositolphosphotransferase)
- KEM1 (chromatin-binding exonuclease)
- LEU3 (leucine-responsive transcriptional regulator)
- MDS3 (Mds3p)
- MED20 (Med20p)
- MET4 (Met4p)
- MFA1 (Mfa1p)
- MKC1 (mitogen-activated serine/threonine-protein kinase)
- MOB2 (Mob2p)
- MP65 (putative family 17 glucosidase)
- MRR2 (Mrr2p)
- NDH51 (Ndh51p)
- NDT80 (transcription factor)
- NOT3 (CCR4-NOT core subunit)
- NOT4 (CCR4-NOT core ubiquitin-protein ligase subunit)
- NUP85 (Nup85p)
- OBPA (oxysterol-binding protein related protein)
- OBPALPHA
- PAP1 (polynucleotide adenylyltransferase)
- PAPALPHA
- PBR1 (Pbr1p)
- PDE2 (3',5'-cyclic-nucleotide phosphodiesterase)
- PDX1 (Pdx1p)
- PEP12 (SNAP receptor)
- PGA1 (Pga1p)
- PGA10 (Pga10p)
- PGA26 (Pga26p)
- PGA7 (Pga7p)
- PHR1 (Phr1p)
- PIKA (1-phosphatidylinositol 4-kinase)
- PIKALPHA
- PMT1 (dolichyl-phosphate-mannose-protein mannosyltransferase)
- PMT2 (dolichyl-phosphate-mannose-protein mannosyltransferase)
- PMT4 (dolichyl-phosphate-mannose-protein mannosyltransferase)
- PMT6 (dolichyl-phosphate-mannose-protein mannosyltransferase)
- RAS1 (Ras family GTPase)
- RBT5 (Rbt5p)
- RHR2 (glycerol-1-phosphatase)
- RIX7 (putative AAA family ATPase)
- ROB1 (Zn(II)2Cys6 transcription factor ROB1)
- SMI1 (Smi1p)
- SNF5 (Snf5p)
- SOH1 (Soh1p)
- SPF1 (ion-transporting P-type ATPase)
- SRB9 (Srb9p)
- STE2 (alpha-factor pheromone receptor)
- SUC1 (transcription factor)
- SUN41 (putative glucosidase)
- SUR7 (Sur7p)
- SUV3 (ATP-dependent RNA helicase)
- TAF14 (TATA-binding protein-associated factor)
- TEC1 (transcription factor TEC1)
- TPK2 (cAMP-dependent protein kinase catalytic subunit)
- TRY2 (Try2p)
- TRY3 (Try3p)
- TRY4 (Try4p)
- TRY5 (Try5p)
- TRY6 (Try6p)
- TYE7 (regulatory transcription factor TYE7)
- UGA33 (Uga33p)
- VPS1 (dynamin-like GTPase)
- WAR1 (War1p)
- WH11 (Wh11p)
- WOR1 (transcription factor WOR1)
- XOG1 (glucan 1,3-beta-glucosidase)
- YAK1 (serine/threonine protein kinase)
- ZCF28 (Zcf28p)
- ZCF31 (Zcf31p)
- ZCF39 (Zcf39p)
- ZNC1 (Znc1p)

Identifier: GO:0044010
Parent terms: is a biofilm formation; is a biological process involved in intraspecies interaction between organisms
Child terms with annotated genes: single-species biofilm formation in or on host organism (12); single-species submerged biofilm formation (131)
